GO term: regulation of Rac protein signal transduction
Species: Mus musculus
Database: Gene Ontology annotations
Description: Any process that modulates the frequency, rate or extent of Rac protein signal transduction.
Identifier: GO:0035020
Parent terms: is a regulation of small GTPase mediated signal transduction
Regulates: regulates Rac protein signal transduction
Child terms with annotated genes: negative regulation of Rac protein signal transduction (5); positive regulation of Rac protein signal transduction (24)
Aspect: biological process
Evidence codes: IBA biological aspect of ancestor; IEA electronic annotation; IMP mutant phenotype; ISO sequence orthology; ISS sequence or structural similarity

Genes annotated directly (11):
- Arf6 (ARF GTPase 6): involved in, IEA; ISO
- Arhgap17 (Rho GTPase activating protein 17): involved in, IBA
- Cadm4 (cell adhesion molecule 4): involved in, IMP (has input UniProtKB:P63000) PMID:25893857; IBA; IEA; ISO
- Crk (Crk proto-oncogene, adaptor protein): involved in, ISO; IEA
- Dnm2 (dynamin 2): involved in, ISO
- Gabarap (gamma-aminobutyric acid receptor associated protein): involved in, ISS; IEA; ISO
- Kbtbd6 (kelch repeat and BTB (POZ) domain containing 6): involved in, IBA; ISO
- Kbtbd7 (kelch repeat and BTB (POZ) domain containing 7): involved in, IBA; ISO
- Ogt (O-linked N-acetylglucosamine (GlcNAc) transferase (UDP-N-acetylglucosamine:polypeptide-N-acetylglucosaminyl transferase)): involved in, IEA; ISO
- Sh3bp1 (SH3-domain binding protein 1): involved in, IBA
- Ssx2ip (SSX family member 2 interacting protein): acts upstream of or within, IMP PMID:22027834

Further genes annotated to more specific terms (28):
Agrn, Arap3, Arhgap24, Arhgap44, Auts2, Camk2d, Ccl19, Ccr7, Cdkl5, Crkl, Dag1, Dock2, Dok7, Dynlt1b, Fnta, Kras, Lama1, Lrp4, Musk, Nf1, Pik3cb, Pik3cg, Rasgrf1, Rtn4, Src,
Stmn3, Tns3, Wnt5a
